Transcription factor: SUM1 (Sum1p)
Species: Saccharomyces cerevisiae
Database: TFLink, small-scale evidence

Targets (15):
- CDA1 (chitin deacetylase CDA1): array technology/partial DNA sequence identification by hybridization,chromatin immunoprecipitation array,quantitative reverse transcription pcr [Yeastract]; PMID 12399584, 20385592, 29066473, 12832469, 24170807
- ENO2 (phosphopyruvate hydratase ENO2): quantitative reverse transcription pcr [Yeastract]; PMID 23710766, 24170807
- EST1 (Est1p): array technology/partial DNA sequence identification by hybridization,quantitative reverse transcription pcr [Yeastract]; PMID 26908654, 20385592, 24170807
- LOH1 (Loh1p): array technology/partial DNA sequence identification by hybridization,chromatin immunoprecipitation array,quantitative reverse transcription pcr [Yeastract]; PMID 12399584, 20385592, 16709784, 29066473, 12832469, 24170807
- NDT80 (transcription factor NDT80): northern blot,tag visualisation by enzyme assay [Yeastract]; PMID 12192041, 10562556, 24170807
- ORC1 (origin recognition complex subunit 1): quantitative reverse transcription pcr [Yeastract]; PMID 27362276, 24170807
- PDC1 (indolepyruvate decarboxylase 1): quantitative reverse transcription pcr [Yeastract]; PMID 23710766, 24170807
- SIR2 (NAD-dependent histone deacetylase SIR2): western blot [Yeastract]; PMID 24170807, 25384977
- SMA1 (Sma1p): array technology/partial DNA sequence identification by hybridization,quantitative reverse transcription pcr [Yeastract]; PMID 20385592, 24170807, 29066473
- SMA2 (Sma2p): array technology/partial DNA sequence identification by hybridization,western blot [Yeastract]; PMID 27362276, 20385592, 24170807
- SMK1 (mitogen-activated protein kinase SMK1): array technology/partial DNA sequence identification by hybridization,chromatin immunoprecipitation assay,northern blot,reverse transcription pcr,tag visualisation by enzyme assay [Yeastract]; PMID 19583587, 11101521, 12192041, 20385592, 10562556, 12832469 and 2 more
- SPR3 (septin SPR3): array technology/partial DNA sequence identification by hybridization,chromatin immunoprecipitation array,northern blot,quantitative reverse transcription pcr [Yeastract]; PMID 11101521, 12399584, 15343339, 20385592, 10562556, 16709784 and 3 more
- SPS18 (Sps18p): array technology/partial DNA sequence identification by hybridization,chromatin immunoprecipitation array,reverse transcription pcr,tag visualisation by enzyme assay [Yeastract]; PMID 19583587, 12399584, 20385592, 24170807
- SPS19 (2,4-dienoyl-CoA reductase (NADPH)): reverse transcription pcr [Yeastract]; PMID 19583587, 24170807
- SPS4 (Sps4p): chromatin immunoprecipitation array,tag visualisation by enzyme assay [Yeastract]; PMID 12192041, 12399584, 15343339, 16709784, 24170807
